GO term: complement component C1 complex
Species: Bos taurus
Database: Gene Ontology annotations
Description: A protein complex composed of six subunits of C1q, each formed of the three homologous polypeptide chains C1QA, C1QB, and C1QB, and tetramer of two C1QR and two C1QS polypeptide chains.
Identifier: GO:0005602
Parent terms: is a extracellular protein-containing complex
Aspect: cellular component
Evidence codes: IBA biological aspect of ancestor; IEA electronic annotation; ISS sequence or structural similarity

Genes annotated directly (3):
- C1S (complement C1s): part of, IEA
- C1QA (complement C1q A chain): part of, ISS; IBA
- C1QB (complement C1q B chain): part of, IBA
